Organism: Mus musculus
Source: DIANA-TarBase v9

Targets supported by HITS-CLIP (9):
- Rrm2 (ribonucleotide reductase M2)
- Ubap2l (ubiquitin-associated protein 2-like)
- Iffo2 (intermediate filament family orphan 2)
- Eif4g2 (eukaryotic translation initiation factor 4, gamma 2)
- Cdk2ap2 (cyclin dependent kinase 2 associated protein 2)
- Atp13a3 (ATPase type 13A3)
- Ago2 (argonaute RISC catalytic subunit 2)
- Rad54l2 (RAD54 like 2 (S. cerevisiae))
- Hnrnpa0 (heterogeneous nuclear ribonucleoprotein A0)

microRNA: mmu-miR-8093
